Organism: Caenorhabditis elegans
Source: Gene Ontology annotations
Aspect: biological process
Evidence codes: IBA biological aspect of ancestor

Genes annotated directly (1):
- spas-1 (Spastin homolog): involved in, IBA

GO term: central nervous system neuron axonogenesis
Generation of a long process from a neuron whose cell body resides in the central nervous system. The process carries efferent (outgoing) action potentials from the cell body towards target cells.
Identifier: GO:0021955
Parent terms: is a axonogenesis; part of central nervous system neuron development
